# CORTICAL SURFACE AREA (VISUAL PC2)

Organism: Homo sapiens
Source: Enrichr library GWAS Catalog 2025
Set type: genes mapped to variants associated with a trait
Resource: https://www.ebi.ac.uk/gwas

Genes (11):
- DCDC1 (doublecortin domain containing 1)
- PTCH1 (patched 1)
- ALCAM (activated leukocyte cell adhesion molecule)
- CENPW (centromere protein W)
- RHOC (ras homolog family member C)
- HDAC9 (histone deacetylase 9)
- WNT2B (Wnt family member 2B)
- MOV10 (Mov10 RNA helicase)
- PDGFD (platelet derived growth factor D)
- PAX7 (paired box 7)
- DAAM1 (dishevelled associated activator of morphogenesis 1)
